Organism: Homo sapiens
Source: ENCODE eCLIP, as collected in the RBP Gene Set Collection v1.0 (part 2 of 2)
Content: genes whose RNA carries reproducible eCLIP peaks of the protein in the named cell line

Bound RNAs, continued:
MSI2, MSL1, MSL3, MSMO1, MST1, MTA2, MTA3, MTAP, MTBP, MTDH, MTERF2, MTF2, MTFR1, MTG1, MTHFD1, MTHFD1L, MTHFD2, MTIF2, MTM1, MTMR1, MTMR10, MTMR12, MTMR2, MTMR3, MTMR4,
MTNAP1, MTOR, MTR, MTREX, MTRF1, MTRR, MTSS1, MTTP, MTUS1, MTX2, MTX3, MUC15, MUC20-OT1, MUS81, MX2, MXD1, MXD3, MXI1, MYBBP1A, MYCBP2, MYEF2, MYH10, MYH9, MYL12A, MYL12B,
MYLK, MYNN, MYO10, MYO18A, MYO19, MYO1B, MYO1D, MYO1E, MYO5B, MYO5C, MYO6, MYO7A, MYO9A, MYOM3, MYSM1, N4BP1, N4BP2, N4BP2L1, N4BP2L2, N4BP2L2-IT2, NAA10, NAA15, NAA16, NAA25, NAA35,
NAA50, NAALAD2, NAB1, NABP1, NACA, NACA3P, NADK2, NAE1, NAP1L1, NAP1L4, NAPB, NARF, NARS1, NARS2, NASP, NAT10, NAV2, NBAS, NBEA, NBEAL1, NBN, NBPF1, NBPF11, NBPF15, NBPF20,
NBR1, NCAPD2, NCAPD3, NCAPG, NCAPG2, NCBP1, NCBP2, NCBP3, NCK1, NCKAP1, NCOA1, NCOA2, NCOA3, NCOA4, NCOA6, NCOA7, NCOR1, NCR3LG1, NDC80, NDE1, NDEL1, NDUFA10, NDUFA12, NDUFAF5, NDUFAF6,
NDUFAF7, NDUFB3, NDUFB6, NDUFB8, NDUFC2, NDUFC2-KCTD14, NDUFS1, NDUFS2, NDUFS4, NDUFV3, NECTIN3, NEDD4, NEDD4L, NEDD8, NEDD8-MDP1, NEDD9, NEK1, NEK10, NEK3, NEK4, NEK9, NELFCD, NELFE, NEMF, NET1,
NEURL4, NF1, NFAT5, NFATC3, NFE2L2, NFIA, NFIL3, NFKB1, NFKBIZ, NFRKB, NFS1, NFX1, NFXL1, NFYB, NFYC, NGDN, NGLY1, NHLRC2, NHLRC3, NHSL1, NIFK, NINL, NIPBL, NIPSNAP1, NIPSNAP2,
NISCH, NIT2, NKAP, NKAPD1, NKD1, NKIRAS1, NKTR, NLN, NMD3, NMT1, NMT2, NNT, NOA1, NOC3L, NOL10, NOL11, NOL4L, NOL7, NOL8, NOL9, NOLC1, NOM1, NONO, NONOP2, NOP14,
NOP16, NOP2, NOP56, NOP58, NOP9, NOTCH2, NPC1, NPEPL1, NPEPPS, NPHP3, NPHP3-ACAD11, NPIPB14P, NPIPB4, NPIPP1, NPLOC4, NPM1, NPM1P27, NPM1P7, NPM2, NPRL3, NPSR1-AS1, NQO2, NR1D2, NR1H2, NR1H4,
NR2C1, NR2C2, NR3C1, NR6A1, NRBP1, NRDC, NRIP1, NSA2, NSD2, NSD3, NSL1, NSMAF, NSMCE2, NSMCE4A, NSRP1, NSUN2, NSUN6, NT5C2, NT5C3A, NT5C3B, NT5DC1, NUB1, NUBPL, NUCB2, NUCKS1,
NUCLEOLIN, NUDC, NUDCD1, NUDCD3, NUDCP1, NUDT21, NUDT3, NUDT5, NUF2, NUFIP2, NUMA1, NUMB, NUP107, NUP133, NUP153, NUP155, NUP160, NUP188, NUP205, NUP210, NUP214, NUP35, NUP42, NUP43, NUP50,
NUP54, NUP58, NUP85, NUP88, NUP93, NUP98, NUSAP1, NVL, NXF1, OARD1, OBI1, OCIAD1, OCLN, OCRL, ODC1, ODF2, ODR4, OFD1, OGA, OGDH, OGFOD1, OGT, OIP5-AS1, OLA1, OMA1,
ONECUT1, OPA1, OPN3, OPTN, ORC2, ORC4, ORC5, ORC6, ORMDL1, OS9, OSBP, OSBPL10, OSBPL11, OSBPL2, OSBPL3, OSBPL8, OSBPL9, OSGEP, OSGEPL1, OSMR, OTUD4, OTUD6B, OTUD7B, OTULIN, OXNAD1,
OXR1, OXSR1, P3H1, P4HA1, PA2G4, PABPC1, PABPC4, PABPN1, PACRGL, PACSIN2, PAFAH1B1, PAH, PAICS, PAIP2, PAK2, PALB2, PALM2AKAP2, PALMD, PALS1, PALS2, PAM, PAN2, PAN3, PANK3, PAPOLA,
PAPOLG, PAPSS1, PARAIL, PARD3, PARD3B, PARD6B, PARG, PARGP1, PARL, PARN, PARP1, PARP14, PARP2, PARP4, PARPBP, PATJ, PATL1, PAWR, PAXBP1, PAXIP1, PBRM1, PCBP1-AS1, PCCA, PCF11, PCGF3-AS1,
PCGF5, PCID2, PCM1, PCMTD1, PCMTD2, PCNA, PCNP, PCNT, PCNX1, PCNX4, PCSK6, PCYT1A, PCYT2, PDAP1, PDCD10, PDCD11, PDCD4, PDCD5, PDCD6IP, PDE3B, PDE4D, PDE7A, PDE8A, PDHA1, PDHB,
PDHX, PDIA3, PDIA4, PDIA5, PDIA6, PDK1, PDLIM5, PDPK1, PDPR, PDPR2P, PDS5A, PDS5B, PDXDC1, PDXDC2P, PDXDC2P-NPIPB14P, PDZD8, PDZK1, PEAK1, PECR, PEDS1-UBE2V1, PEG3, PELI1, PELO, PELP1, PET117,
PEX1, PEX13, PFAS, PFDN4, PFDN6, PFKFB4, PGAP1, PGK1, PGM3, PGRMC2, PHACTR2, PHACTR4, PHAF1, PHAX, PHC3, PHF10, PHF11, PHF12, PHF14, PHF20, PHF20L1, PHF21A, PHF23, PHF3, PHF6,
PHF8, PHIP, PHKA2, PHKB, PHLDB2, PHLPP1, PHLPP2, PHRF1, PHTF2, PHYH, PHYHIPL, PHYKPL, PI4K2B, PI4KA, PI4KB, PIAS1, PIAS2, PIBF1, PICALM, PIEZO2, PIF1, PIGF, PIGG, PIGL, PIGN,
PIK3C2A, PIK3C3, PIK3CA, PIK3CB, PIK3R1, PIK3R4, PIKFYVE, PILRB, PIP4K2B, PIP5K1A, PIP5K1B, PIPOX, PITPNA, PITPNB, PITRM1, PJA2, PKD1, PKD1P6-NPIPP1, PKN2, PKP2, PKP4, PLAA, PLCB1, PLCG1, PLD1,
PLD2, PLD5P1, PLEKHA1, PLEKHA5, PLEKHA7, PLEKHA8, PLEKHB2, PLEKHH1, PLEKHH2, PLEKHM1P1, PLEKHM2, PLEKHM3, PLIN2, PLOD2, PLPBP, PLRG1, PLS3, PLSCR1, PLSCR4, PLXDC2, PLXNB1, PLXNC1, PM20D2, PMM2, PMPCA,
PMPCB, PMS1, PMS2P3, PMS2P9, PNISR, PNN, PNO1, PNPLA3, PNPT1, PNRC2, POGLUT3, POGZ, POLA1, POLA2, POLE, POLE2, POLE3, POLG, POLG2, POLH, POLI, POLK, POLN, POLQ, POLR1A,
POLR1B, POLR2A, POLR2B, POLR3A, POLR3B, POLR3D, POLR3E, POLR3GL, POM121, PON2, POTEE, POTEF, PPA1, PPA2, PPARG, PPARGC1A, PPFIA1, PPFIBP1, PPFIBP2, PPID, PPIG, PPIL2, PPIL4, PPIP5K2, PPM1A,
PPM1B, PPM1D, PPM1G, PPM1H, PPM1L, PPME1, PPP1CB, PPP1CC, PPP1R12A, PPP1R12B, PPP1R15B, PPP1R21, PPP1R42, PPP1R7, PPP1R9A, PPP2R1B, PPP2R2D, PPP2R3C, PPP2R5C, PPP3CA, PPP3CB, PPP3CC, PPP4R1, PPP4R2, PPP4R3A,
PPP4R3B, PPP4R4, PPP6R3, PPWD1, PRC1, PREB, PRELID2, PRELID3A, PRELID3B, PREPL, PRICKLE4, PRIM1, PRIM2, PRIMPOL, PRKAA1, PRKAA2, PRKAB2, PRKAR1A, PRKAR2A, PRKCA, PRKCI, PRKCZ, PRKD3, PRKDC, PRKRA,
PRKRIP1, PRMT2, PRMT3, PRMT5, PRMT7, PROC, PRORP, PROS1, PROSER1, PROX1, PROZ, PRP4K, PRPF18, PRPF3, PRPF38A, PRPF38B, PRPF39, PRPF4, PRPF40A, PRPF6, PRPF8, PRPSAP1, PRPSAP2, PRR14L, PRRC2A,
PRRC2B, PRRC2C, PRTG, PRXL2A, PSD3, PSEN1, PSIP1, PSMA1, PSMA2, PSMA3, PSMA3-AS1, PSMA4, PSMA5, PSMA7, PSMB1, PSMC2, PSMC5, PSMC6, PSMD1, PSMD12, PSMD14, PSMD2, PSMD6, PSMD7, PSME1,
PSME2, PSME3, PSME3IP1, PSME4, PSPC1, PSPH, PSRC1, PTAR1, PTBP2, PTBP3, PTCD3, PTCHD4, PTGES2, PTGR2, PTK2, PTMA, PTMS, PTP4A1, PTPN1, PTPN11, PTPN12, PTPN2, PTPN3, PTPN4, PTPN9,
PTPRA, PTPRG, PTPRH, PTPRK, PTPRM, PTPRN2, PTPRS, PTRH2, PTTG1IP, PUF60, PUM1, PUM2, PUM3, PURA, PURPL, PUS10, PUS7, PUS7L, PVR, PVRIG2P, PVT1, PWP1, PWWP2A, PWWP3A, PXK,
PYGL, PYM1, QKI, QRICH1, QRSL1, QSER1, QTRT2, R3HCC1L, R3HDM1, R3HDM2, RAB10, RAB11FIP3, RAB12, RAB17, RAB18, RAB21, RAB24, RAB28, RAB2B, RAB3GAP1, RAB3GAP2, RAB3IP, RAB5A, RAB6A, RAB8A,
RABEP1, RABGAP1, RABGAP1L, RABGEF1, RABGEF1P1, RABGEF1P2, RABGEF1P3, RABGGTA, RABGGTB, RABL6, RACGAP1, RAD17, RAD18, RAD21, RAD23B, RAD50, RAD51AP1, RAD51B, RAD52, RAD54B, RAD54L, RAD54L2, RAE1, RAF1, RAI14,
RALB, RALBP1, RALGAPA1, RALGAPA1P1, RALGAPA2, RALGAPB, RALGPS2, RAN, RANBP1, RANBP2, RANBP3, RANBP9, RANGAP1, RAP1GDS1, RAPGEF2, RAPGEF5, RAPGEF6, RAPH1, RARS1, RARS2, RASA1, RASA2, RASGRF2, RASSF4, RAVER2,
RB1, RB1CC1, RBAK, RBAK-RBAKDN, RBBP4, RBBP5, RBBP6, RBBP7, RBBP8, RBFA, RBIS, RBL1, RBL2, RBM12B, RBM14-RBM4, RBM15, RBM17, RBM19, RBM25, RBM26, RBM27, RBM28, RBM33, RBM33-DT, RBM34,
RBM39, RBM4, RBM41, RBM45, RBM48, RBM5, RBM6, RBMS1, RBMX, RBPJ, RBSN, RBX1, RC3H1, RC3H2, RCCD1, RCHY1, RCL1, RCN2, RCOR1, RCOR3, RDX, RECQL5, REEP3, REEP5, REL,
RELCH, RELN, REPS1, RERE, REST, RETSAT, REV1, REV3L, REXO2, REXO5, RFC1, RFC3, RFC4, RFT1, RFX7, RFXAP, RGL2, RGPD8, RGS12, RHBG, RHOBTB3, RHOT1, RHOT2, RIC1, RIC8B,
RICTOR, RIF1, RING1, RINT1, RIOK1, RIOK3, RIPK1, RLF, RLIM, RMDN1, RMND1, RMND5A, RMP64, RN7SKP173, RNASEH1, RNASEH2B, RNASET2, RNF10, RNF103, RNF103-CHMP3, RNF111, RNF114, RNF121, RNF123, RNF13,
RNF149, RNF168, RNF169, RNF19A, RNF20, RNF213, RNF214, RNF216, RNF34, RNF40, RNF43, RNF8, RNGTT, RNMT, RNPC3, RNU6-32P, RNU6-46P, RNU6-9, RO60, ROBO1, ROCK1, ROCK2, RORA, RPAIN, RPAP1,
RPAP2, RPAP3, RPE, RPF2, RPGR, RPGRIP1L, RPL13A, RPL14, RPL17, RPL17-C18orf32, RPL19, RPL23A, RPL24, RPL31, RPL4, RPL41, RPL4P4, RPL5, RPL6, RPL7L1, RPLP0, RPN2, RPRD1A, RPRD1B, RPRD2,
RPS10-NUDT3, RPS12P3, RPS14, RPS24, RPS25, RPS3A, RPS4Y1, RPS6, RPS6KA3, RPS6KB1, RPS6KC1, RPS8, RPTOR, RRAGB, RRBP1, RREB1, RRM2, RRN3, RRP12, RRP15, RRP1B, RRP7BP, RRP8, RSBN1, RSBN1L,
RSF1, RSKR, RSL1D1, RSL24D1, RSPRY1, RSRC1, RSRC2, RSRP1, RTCA, RTCB, RTEL1, RTEL1-TNFRSF6B, RTF1, RTF2, RTKN, RTKN2, RTRAF, RTTN, RUFY1, RUFY2, RUFY3, RUNX1, RUVBL1, RWDD1, RXRB,
S100PBP, SACM1L, SACS, SAE1, SAFB, SAFB2, SAMD1, SAMD4A, SAMHD1, SAMM50, SAMTOR, SANBR, SAP30BP, SAR1B, SARDH, SARNP, SARS1, SART3, SASH1, SASS6, SAT1, SBF2, SBNO1, SCAF11, SCAF4,
SCAF8, SCAI, SCAMP1, SCAPER, SCCPDH, SCFD1, SCFD2, SCLT1, SCLY, SCMH1, SCML1, SCN1A, SCN9A, SCO1, SCP2, SCRIB, SCRN1, SCYL2, SDAD1, SDC2, SDCCAG8, SDHAP1, SDHAP2, SDHAP3, SDHAP4,
SDK1, SEC14L1, SEC16A, SEC23A, SEC23B, SEC23IP, SEC24A, SEC24B, SEC24C, SEC24D, SEC31A, SEC31B, SEC62, SEC63, SECISBP2, SECISBP2L, SEH1L, SEL1L, SELENOS, SEM1, SEMA6A-AS1, SEMA6C, SENP2, SENP5, SENP6,
SENP7, SEPSECS, SEPTIN10, SEPTIN11, SEPTIN2, SEPTIN6, SEPTIN7, SEPTIN7P14, SEPTIN7P2, SERAC1, SERBP1, SERGEF, SERPINB1, SERPINB6, SERPINE2, SESTD1, SET, SETD1B, SETD2, SETD3, SETD4, SETD5, SETDB1, SETDB2, SETP21,
SETX, SF1, SF3A1, SF3A3, SF3B1, SF3B2, SF3B3, SF3B6, SFPQ, SFSWAP, SFXN2, SFXN4, SGK1, SGK3, SGMS1, SGO2, SGPL1, SH2D4A, SH3BGRL2, SH3D19, SH3GL1, SH3GLB1, SH3YL1, SHANK2, SHB,
SHC1, SHLD2, SHPK, SHPRH, SHTN1, SIK2, SIK3, SIKE1, SIN3A, SIN3B, SIPA1L1, SIRAL2, SIRT1, SIRT5, SKA3, SKIC2, SKIC3, SKIC8, SKP1, SLC10A5, SLC11A2, SLC12A6, SLC16A1-AS1, SLC17A2, SLC1A2,
SLC20A1, SLC23A2, SLC25A13, SLC25A16, SLC25A30, SLC25A36, SLC25A40, SLC2A2, SLC2A9, SLC30A10, SLC30A6, SLC30A7, SLC30A9, SLC35A3, SLC35B3, SLC35D1, SLC35F5, SLC36A4, SLC38A1, SLC38A2, SLC38A9, SLC39A10, SLC39A6, SLC39A7, SLC44A1,
SLC44A5, SLC47A1, SLC4A1AP, SLC4A7, SLC5A9, SLC6A11, SLC7A11, SLC7A2, SLC7A5P2, SLC7A6, SLC9A8, SLC9B2, SLC9D1, SLF2, SLK, SLMAP, SLTM, SLU7, SLX4IP, SMAD2, SMAD4, SMAD5, SMAP2, SMARCA1, SMARCA2,
SMARCA4, SMARCA5, SMARCAD1, SMARCAL1, SMARCC1, SMARCC2, SMARCE1, SMC1A, SMC2, SMC3, SMC4, SMC5, SMC6, SMCHD1, SMG1, SMG1P1, SMG1P2, SMG1P3, SMG1P4, SMG1P5, SMG1P6, SMG5, SMG6, SMG7, SMG8,
SMNDC1, SMS, SMURF2, SMURF2P1, SMYD2, SMYD3, SMYD4, SNAP23, SNAPC3, SND1, SNHG14, SNHG6, SNORD116-4, SNRK, SNRNP200, SNRNP27, SNRNP48, SNRNP70, SNRPB2, SNRPD1, SNRPD2, SNRPD3, SNRPN, SNTB2, SNURF,
SNW1, SNX1, SNX10, SNX13, SNX14, SNX17, SNX2, SNX24, SNX25, SNX30, SNX4, SNX5, SNX6, SNX9, SOAT2, SOBP, SOCS5, SON, SORBS1, SORBS2, SORBS3, SORL1, SOS1, SOS2, SOX5,
SP110, SP140L, SP3, SPAG16, SPAG5, SPAG9, SPART, SPAST, SPATA20, SPATA24, SPATS2, SPATS2L, SPC25, SPCS3, SPDL1, SPDYA, SPECC1L, SPECC1L-ADORA2A, SPEN, SPG11, SPG7, SPICE1, SPICE1-CFAP44, SPIDR, SPIN1,
SPIRE2, SPOP, SPOPL, SPOUT1, SPPL2A, SPRED1, SPRED2, SPTAN1, SPTBN1, SPTLC1, SPTLC2, SPTLC3, SPTY2D1, SQLE, SRBD1, SRCAP, SREK1, SRFBP1, SRGAP2B, SRP54, SRP72, SRPK1, SRPK2, SRPRA, SRRM1,
SRRM2, SRRT, SRSF1, SRSF10, SRSF11, SRSF3, SRSF4, SRSF5, SRSF6, SRSF7, SS18, SSB, SSBP1, SSBP4, SSR1, SSRP1, SSU72, SSUH2, ST13, ST3GAL6, ST7L, STAG1, STAG2, STAG3L2, STAG3L5P,
STAG3L5P-PVRIG2P-PILRB, STAM, STAM2, STAMBP, STARD13, STARD4, STARD7, STARD9, STAT1, STAT2, STAT3, STAT5B, STAT6, STAU1, STAU2, STC2, STEAP1, STIL, STIM1, STIM2, STIP1, STK11IP, STK17A, STK24, STK26,
STK3, STK36, STK38, STK38L, STK39, STK4, STMN1, STRA6LP, STRADB, STRAP, STRBP, STRIP1, STRN, STRN3, STRN4, STT3B, STX16, STX16-NPEPL1, STX17, STX18, STX18-AS1, STX2, STX4, STX6, STX7,
STXBP3, STXBP4, STXBP5, STYX, SUCLA2, SUCLG2, SUCO, SUDS3, SUGCT, SUGP1, SUGP2, SUGT1, SUGT1P4-STRA6LP, SUGT1P4-STRA6LP-CCDC180, SULT1C4, SULT2A1, SUMF1, SUN1, SUPT16H, SUPT16HP1, SUPT20H, SUPT3H, SUPT5H, SUPT6H, SUPT7L,
SUPV3L1, SURF6, SUSD1, SUV39H2, SUZ12, SUZ12P1, SYAP1, SYF2, SYN3, SYNCRIP, SYNE1, SYNE2, SYNE3, SYNJ2, SYNJ2BP-COX16, SYNRG, SZT2, TAB2, TAB3, TACC1, TACC3, TADA2A, TAF1, TAF15, TAF1B,
TAF1C, TAF1D, TAF2, TAF3, TAF4, TAF5, TAF7, TAF8, TAF9, TAMM41, TANC1, TANGO6, TANK, TAOK1, TAOK2, TAOK3, TAPT1, TARBP1, TARDBP, TARS1, TARS3, TASOR, TASOR2, TASP1, TATDN2,
TAX1BP1, TBC1D1, TBC1D14, TBC1D15, TBC1D17, TBC1D22A, TBC1D23, TBC1D2B, TBC1D31, TBC1D32, TBC1D4, TBC1D5, TBC1D7, TBC1D8, TBC1D8B, TBC1D9, TBCA, TBCD, TBCE, TBCK, TBK1, TBL1XR1, TBP, TBX3, TCAF1,
TCEA1, TCEA3, TCEAL8, TCEAL9, TCERG1, TCF12, TCF20, TCF25, TCF7L2, TCIM, TCIRG1, TCOF1, TCP1, TCP11L1, TCP11L2, TDG, TDP1, TDP2, TDRD7, TDRP, TEAD1, TENT2, TENT4A, TENT4B, TEP1,
TERF1, TERF2IP, TES, TET1, TET3, TEX10, TEX2, TF, TFAM, TFB1M, TFDP2, TFG, TFPI, TFRC, TGFBR2, TGFBR3, TGOLN2, THADA, THAP6, THAP9-AS1, THBS1, THEM4, THOC1, THOC2, THOC5,
THRAP3, THUMPD1, THUMPD3, THUMPD3-AS1, TIA1, TIAL1, TIAM2, TICRR, TIMELESS, TIMM23B, TIMM23B-AGAP6, TJP1, TJP2, TK2, TLE1, TLK1, TLK2, TLN1, TLN2, TM9SF2, TM9SF3, TMA16, TMA7, TMBIM6, TMCC1,
TMCO1, TMED10, TMED2, TMED5, TMEM106B, TMEM126B, TMEM131, TMEM135, TMEM144, TMEM161B, TMEM165, TMEM18, TMEM181, TMEM192, TMEM237, TMEM242, TMEM245, TMEM260, TMEM263, TMEM41B, TMEM45B, TMEM62, TMEM63A, TMEM68, TMEM87A,
TMEM87B, TMF1, TMOD3, TMPO, TMSB10, TMX1, TMX3, TMX4, TNFAIP3, TNFRSF10B, TNIP1, TNKS, TNKS2, TNPO1, TNPO2, TNPO3, TNRC18, TNRC6A, TNRC6B, TNS3, TOB1, TOGARAM1, TOM1L1, TOMM70, TOP1,
TOP1MT, TOP2A, TOP2B, TOP3A, TOP3B, TOP6BL, TOPBP1, TOPORS, TOR1AIP1, TOR1AIP2, TOX4, TP53BP1, TP53BP2, TP53INP1, TPCN1, TPD52, TPGS2, TPM1, TPM3, TPM3P9, TPM4, TPP2, TPR, TPST1, TPT1,
TPX2, TRA2A, TRA2B, TRABD, TRAF2, TRAF4, TRAK1, TRAK2, TRAM2, TRAPPC10, TRAPPC11, TRAPPC6B, TRAPPC8, TRAPPC9, TRCR1, TRIM13, TRIM23, TRIM24, TRIM26, TRIM27, TRIM33, TRIM37, TRIM38, TRIM4, TRIM44,
TRIM52, TRIM59-IFT80, TRIM66, TRIO, TRIP10, TRIP11, TRIP12, TRIR, TRMT10C, TRMT11, TRMT13, TRMT1L, TRMT44, TRMT6, TRMU, TRNAU1AP, TRNT1, TRO, TRPC1, TRPC4AP, TRPM7, TRRAP, TRUB1, TSC1, TSC22D1,
TSEN2, TSG101, TSLIG2, TSLIG3A, TSNAX, TSNAX-DISC1, TSPYL4, TSR1, TSTD2, TTBK2, TTC1, TTC14, TTC17, TTC19, TTC21B, TTC27, TTC28, TTC3, TTC31, TTC33, TTC38, TTC39B, TTC4, TTC5, TTC6,
TTC7A, TTC8, TTF2, TTI1, TTK, TTL, TTLL4, TTLL5, TUBD1, TUBE1, TUBG2, TUBGCP3, TUBGCP5, TUBGCP6, TULP4, TUT4, TUT7, TVP23C, TVP23C-CDRT4, TXLNA, TXLNG, TXLNGY, TXNIP, TXNL1, TXNL4A,
TXNL4B, TXNRD1, TXNRD3, TYW1, TYW5, U2AF2, U2SURP, UACA, UAP1, UBA1, UBA2, UBA3, UBA5, UBA6, UBA6-DT, UBAP2, UBAP2L, UBE2D2, UBE2F-SCLY, UBE2G2, UBE2H, UBE2K, UBE2M, UBE2Q1, UBE2Q2,
UBE2Q2P1, UBE2Q2P2, UBE2V1, UBE2V2, UBE2Z, UBE3A, UBE3B, UBE3C, UBE4A, UBE4B, UBFD1, UBL7-DT, UBLCP1, UBN1, UBN2, UBP1, UBR1, UBR2, UBR3, UBR4, UBR5, UBTD2, UBTF, UBXN2A, UBXN4,
UBXN7, UCHL5, UFL1, UGDH, UGGT1, UGGT2, UGP2, UGT2B10, UHMK1, UHRF2, UIMC1, ULK4, UMPS, UNC13B, UPF1, UPF2, UQCC1, UQCRB, UQCRC1, UQCRC2, URB1, URI1, UROS, USO1, USP1,
USP10, USP12, USP13, USP14, USP15, USP16, USP19, USP24, USP25, USP28, USP3, USP31, USP32, USP33, USP34, USP36, USP37, USP39, USP4, USP40, USP45, USP47, USP48, USP49, USP53,
USP6NL, USP7, USP8, USP9X, USP9Y, USPL1, UTP11, UTP14C, UTP15, UTP18, UTP20, UTP25, UTP3, UTP6, UTRN, UVRAG, VAC14, VAPA, VAPB, VARS1, VARS2, VASP, VAV2, VCAN, VCL,
VCP, VCPIP1, VDAC3, VEGFA, VEZF1, VEZT, VIL1, VIRMA, VMP1, VPS13A, VPS13B, VPS13C, VPS13D, VPS35, VPS36, VPS37A, VPS39, VPS41, VPS45, VPS4B, VPS50, VPS52, VPS53, VPS54, VPS8,
VRK1, VRK2, VRK3, VSNL1, VTA1, VTI1A, VTI1B, VWA8, WAC, WAPL, WARS2-AS1, WASF1, WASF2, WASHC2C, WASHC3, WASHC4, WASHC5, WASL, WBP11, WBP4, WDFY2, WDFY3, WDHD1, WDR11, WDR12,
WDR19, WDR26, WDR27, WDR3, WDR33, WDR35, WDR36, WDR4, WDR43, WDR45, WDR45B, WDR48, WDR5, WDR59, WDR70, WDR74, WDR75, WDR76, WDSUB1, WEE1, WHAMM, WHR1, WIPF2, WNK1, WNK2,
WRN, WSB1, WTAP, WWC1, WWC2, WWOX, WWP1, WWP2, XGY2, XIAP, XNDC1N, XNDC1N-ZNF705EP-ALG1L9P, XPA, XPC, XPNPEP1, XPO1, XPO4, XPO5, XPO6, XPO7, XPOT, XPR1, XRCC5, XRCC6, XRN1,
XRN2, XYLB, YARS1, YBX1, YBX3, YEATS2, YES1, YIPF4, YLPM1, YME1L1, YTHDC1, YTHDC2, YTHDF3, YWHAE, YWHAH, YWHAQ, YY1, YY1AP1, ZBED5, ZBED6, ZBTB1, ZBTB10, ZBTB11, ZBTB20, ZBTB35,
ZBTB38, ZBTB40, ZBTB41, ZBTB44, ZC2HC1A, ZC3H11A, ZC3H13, ZC3H14, ZC3H15, ZC3H18, ZC3H7A, ZC3H8, ZC3HAV1, ZCCHC2, ZCCHC4, ZCCHC7, ZCCHC8, ZCCHC9, ZCRB1, ZDHHC17, ZDHHC2, ZDHHC20, ZDHHC21, ZDHHC4, ZDHHC5,
ZDHHC6, ZEB1, ZFAND1, ZFAND2A, ZFAND3, ZFAND5, ZFAND6, ZFC3H1, ZFHX3, ZFHX4-AS1, ZFP30, ZFP91, ZFP91-CNTF, ZFR, ZFX, ZFYVE16, ZFYVE26, ZFYVE27, ZFYVE9, ZGRF1, ZHX1, ZHX1-C8orf76, ZIM2, ZKSCAN1, ZKSCAN8,
ZMAT2, ZMIZ1, ZMYM1, ZMYM2, ZMYM3, ZMYM4, ZMYM5, ZMYM6, ZMYND11, ZMYND8, ZNF106, ZNF117, ZNF12, ZNF121, ZNF124, ZNF133, ZNF146, ZNF148, ZNF160, ZNF189, ZNF200, ZNF207, ZNF217, ZNF224, ZNF226,
ZNF24, ZNF248, ZNF251, ZNF266, ZNF274, ZNF277, ZNF280D, ZNF281, ZNF292, ZNF3, ZNF318, ZNF326, ZNF331, ZNF334, ZNF335, ZNF337, ZNF33A, ZNF354B, ZNF37A, ZNF382, ZNF407, ZNF410, ZNF431, ZNF432, ZNF44,
ZNF445, ZNF451, ZNF460, ZNF507, ZNF512, ZNF514, ZNF518A, ZNF529, ZNF556, ZNF561, ZNF563, ZNF573, ZNF577, ZNF587, ZNF589, ZNF609, ZNF614, ZNF622, ZNF626, ZNF638, ZNF644, ZNF649, ZNF652, ZNF654, ZNF655,
ZNF69, ZNF692, ZNF708, ZNF711, ZNF721, ZNF761, ZNF780A, ZNF791, ZNF8-ERVK3-1, ZNF813, ZNF830, ZNF84, ZNF841, ZNF852, ZNF891, ZNF91, ZNFX1, ZNG1B, ZNHIT6, ZNRF2, ZPR1, ZRANB1, ZRANB2, ZRANB3, ZSWIM5,
ZUP1, ZW10, ZWINT, ZXDC, ZZEF1, ZZZ3

RNA-binding protein and cell line: BCLAF1 HepG2
